Drugs and their targets in the Therapeutic Target Database (DSigDB)
Organism: Homo sapiens
Each line gives the genes, then the name.

inhibitor of AR -> 155180-53-3
inhibitor of AR -> oxendolone
inhibitor of AR -> CHEMBL465539
inhibitor of AR -> CHEMBL453740
inhibitor of AR -> CHEMBL503687
inhibitor of AR -> 154992-24-2
inhibitor of AR -> CHEMBL207706
inhibitor of AR -> Palodesangren D
inhibitor of AR -> CHEMBL445429
inhibitor of AR -> CHEMBL513768
inhibitor of AR -> CHEMBL447604
inhibitor of AR -> ZANOTERONE
inhibitor of AR -> CHEMBL501649
inhibitor of AR -> CHEMBL449867
inhibitor of AR -> CHEMBL510145
antagonist of AR; drug s of AR -> bicalutamide
inhibitor of AR -> CHEMBL464929
agonist of AR -> Boldenone
inhibitor of AR -> CHEMBL396656
inhibitor of AR -> YM-175735
agonist of AR; drug s of AR -> OXANDROLONE
inhibitor of AR -> SureCN1771502
inhibitor of AR -> CHEMBL462234
inhibitor of AR -> eugenol
inhibitor of AR -> 6-amino-4-trifluoromethylquinolin-2(1H)-one
agonist of AR -> 1-testosterone
antagonist of AR; drug s of AR -> AC1L27WO
inhibitor of AR -> CHEMBL462663
inhibitor of AR -> BMS-564929
inhibitor of AR -> CHEMBL499137
inhibitor of AR -> CHEMBL455566
inhibitor of AR -> Palodesangren E
inhibitor of AR -> WIN-49596
antagonist of AR; drug s of AR -> nilutamide
inhibitor of AR -> CHEMBL504110
inhibitor of AR -> MIBOLERONE
inhibitor of AR -> Palodesangren C
inhibitor of AR, NR3C1 -> RU-43044
inhibitor of AR, NR3C1, NR3C2 -> epierenone
inhibitor of AR, NR3C1, NR3C2 -> CHEMBL302362
